Organism: Homo sapiens
Source: ChEA3 tissue library, hematopoietic
Content: genes co-expressed with the factor in samples of this tissue

Co-expressed genes (300):
GSTO2, RP11-191A15.4, ZNF886P, SOX5P1, ZNF736P3Y, MAGEB5, RP11-450H5.3, RPL37P25, RP11-298E10.1, RP11-485O14.1, RP11-434J24.3, GPR139, KRTAP13-2, AC117947.1, RP11-571E6.4, OR13H1, KRT18P17, RP11-90E9.1, RP11-629O4.1, SLC35G5, OR1D3P, TBX5, GAS2L1P2, ASB3, RP11-344N10.4,
PTGES3P4, RP3-416J7.1, ZNF603P, IL20, ZSWIM5, HMGN1P37, IQCJ, PDSS1P2, ZNF123P, RPL21P38, RP11-301M17.2, EXOC6, PTCHD1, ZP1, CCNB3P1, TSPY20P, RP11-498D10.8, RP11-26C10.1, ZAR1L, TMEM244, CALML3, FAM171B, RAB9BP1, TSPY6P, CLEC4C,
KRT8P34, SPATS2L, TTC7B, SUMO2P19, RP11-359B20.1, LINC00933, FAM153A, H2AC2P, NUDT12, TUBB8P4, TRBV5-2, OR52Z1, PRPH2, RPL7L1P9, LL22NC03-23C6.12, GALNT4, ZNF256, PON3, FLRT2, RPS26P4, ZNF670-ZNF695, RP11-27I1.6, CRIPTOP4, RP11-955H22.4, PMEL,
AC098614.3, RP11-617O8.1, AMD1P2, MTATP6P22, ANKFN1, RPL35AP22, TCF23, PCNX2, FRK, RP11-416K24.1, CTC-398G3.6, YAF2, CCDC30, CTC-539A10.7, DACT3, H2BC16P, ADH1B, AOPEP, SLC5A11, RP11-324F21.1, XPNPEP3, CA5A, JAM2, EN2, HRG,
ZNF146, PTPN3, BMP3, P2RY12, OR52E4, C1orf146, AC016712.1, CHST5, CTRC, NOPCHAP1, USHBP1, CATSPER2, PDE11A, RP11-316E14.2, NACAP6, RPL7P9, SSTR2, SLC36A2, CCDC90B, OR52T1P, CACNA1A, TMEM134, DNM1P49, CABP1, PAK4,
MOBP, TRIM72, CUL2, KIF27, CH17-184J24.5, RP11-483E23.12, RP11-536P16.11, RP11-627K11.5, FXYD6P3, AC005042.1, AC006499.9, AC007322.5, AC008622.1, AC008641.1, AC011380.1, AC012363.1, AC016734.1, AC018902.1, AC022210.1, AC026449.1, AC055866.1, AC069499.1, AC073130.2, AC091304.1, AC098784.1,
AC104581.1, AC105009.1, AC126407.1, AL049872.1, AL138751.1, AL158839.1, AL356135.1, AP001888.1, CR759815.1, CR847794.1, CT476828.15, CT476828.7, CT476828.8, CTD-2031P19.4, GU182354.5, GU182358.3, HCG19P, IGHD1-1, IGHD1-14, IGHD1-20, IGHD1-26, IGHD1-7, IGHD1OR15-1A, IGHD1OR15-1B, IGHD2-21,
IGHD4-11, IGHD4-17, IGHD4-23, IGHD4-4, IGHD4OR15-4A, IGHD4OR15-4B, IGHD5-12, IGHD5-18, IGHD5-24, IGHD5-5, IGHD5OR15-5A, IGHD5OR15-5B, IGHD6-13, IGHD6-19, IGHD6-25, IGHD6-6, IGHD7-27, IGHV1OR16-2, IGHVIII-22-2, KRT18P53, NMTRS-TGA3-1, RP1-66C13.2, RP11-145M9.2, RP11-157B13.10, RP11-23E10.5,
RP11-324E6.8, RP11-395E19.5, RP11-432M8.4, RP11-435I10.6, RP11-467N20.8, RP11-552E4.4, RP6-166C19.17, RP6-166C19.18, RP6-166C19.20, RP6-166C19.23, RPL41P5, TRBD1, TRDD1, TRDD2, TRDD3, TSPY16P, USP9YP22, USP9YP24, WI2-1043J20.1, RP11-529J17.5, GS1-388B5.8, AC087651.1, RP11-17E15.1, AC063956.1, AC063956.2,
TSPY21P, IGHVII-62-1, AC087499.8, RP11-507A3.1, CTD-2057D4.2, CT47A6, RP13-177J6.1, RP13-177J6.2, TRAPPC2P9, TSPY18P, TSPY19P, RP1-37N7.7, RP11-105L10.1, ELOCP13, CTD-2579N5.4, CYP3A137P, RP11-42I10.3, RP11-485B17.12, KRTAP9-11P, RP5-1193P9.2, AC006335.10, CH17-223I5.7, DUX4L12, GU182354.3, AC010154.2,
RP4-608O15.3, AP000351.4, RP11-1236K1.11, RP11-790L1.3, KRTAP5-14P, AL135842.1, CTB-147N14.7, RP11-492L8.1, RP11-564H18.1, KSR1P1, RP1-202I21.3, PRAMEF28P, SLC25A1P2, RP6-166C19.12, RP6-166C19.13, RP6-166C19.15, RP6-166C19.16, RP6-166C19.19, RP6-166C19.21, REXO1L4P, RP11-153F5.2, RPS27AP14, RP11-160K17.1, RP11-568A7.1, RP11-932O9.3,
DLEC1P1, RP11-373F14.2, RP5-1014O16.9, ELOCP4, RP1-232L24.5, ELOCP5, GU182353.5, RP11-75A5.1, RP11-167H9.1, AC137527.2, PARD6B, RP11-657G5.2, RP1-209B9.2, PLA2G12AP2, AC004386.3, RP5-901A4.5, RP11-144A16.4, RP11-1437A8.7, RP11-23E10.7, GU182355.5, RP11-726G23.8, ANKRD20A8P, AC009947.2, RP1-138A5.2, CTD-2194M22.1

Transcription factor: ZNF280B (zinc finger protein 280B)
